Stem cell, Liver, Hepatocellular Carcinoma
Homo sapiens, CellMarker 2.0

Cell Ontology: CL:0000034
Papers: Retrodifferentiation of Human Tumor Hepatocytes to Stem Cells Leads to Metabolic Reprogramming and Chemoresistance. Cancer research 2019 (PMID 30837223)
Tissue: Liver
Condition: Hepatocellular Carcinoma

Marker genes (10):
- CD44 (CD44 molecule (IN blood group)): experiment (PMID 30837223)
- HAPLN1 (hyaluronan and proteoglycan link protein 1): experiment (PMID 30837223)
- HNF1B (HNF1 homeobox B): experiment (PMID 30837223)
- POU5F1 (POU class 5 homeobox 1): reported as OCT4; experiment (PMID 30837223)
- THY1 (Thy-1 cell surface antigen): reported as CD90; experiment (PMID 30837223)
- IHH (Indian hedgehog signaling molecule): experiment (PMID 30837223)
- LGR5 (leucine rich repeat containing G protein-coupled receptor 5): experiment (PMID 30837223)
- NANOG (Nanog homeobox): experiment (PMID 30837223)
- IGFBP5 (insulin like growth factor binding protein 5): experiment (PMID 30837223)
- LFNG (LFNG O-fucosylpeptide 3-beta-N-acetylglucosaminyltransferase): experiment (PMID 30837223)
